Organism: Homo sapiens
Source: Enrichr library Azimuth 2023
Set type: marker genes of a cell type
Resource: https://azimuth.hubmapconsortium.org/

Genes (9):
CD6, TRAT1, IL7R, KLRB1, MAL, AQP3, RORA, TNFRSF25, FLT3LG

Set: Bone Marrow-L2-CD4 Effector
